GO term: phosphoenolpyruvate carboxykinase (GTP) activity
Species: Mus musculus
Database: Gene Ontology annotations
Description: Catalysis of the reaction: GTP + oxaloacetate = GDP + phosphoenolpyruvate + CO2.
Identifier: GO:0004613
Synonyms: phosphoenolpyruvate carboxylase (GTP)
Parent terms: is a phosphoenolpyruvate carboxykinase activity
Aspect: molecular function
Evidence codes: EXP inferred from experiment; IBA biological aspect of ancestor; IDA direct assay; IEA electronic annotation; IMP mutant phenotype; ISO sequence orthology; ISS sequence or structural similarity

Genes annotated directly (2):
- Pck1 (phosphoenolpyruvate carboxykinase 1, cytosolic): enables, IMP (part of gluconeogenesis) PMID:10938127; IMP PMID:10938127; EXP PMID:11792850; IMP (part of gluconeogenesis) PMID:15347677; 6 more
- Pck2 (phosphoenolpyruvate carboxykinase 2 (mitochondrial)): enables, IDA (part of gluconeogenesis; occurs in mitochondrial matrix) PMID:23466304; IEA; ISS; IBA; 1 more
